GO term: calcium-dependent cysteine-type endopeptidase activity
Species: Candida dubliniensis CD36
Database: Gene Ontology annotations
Description: Catalysis of the hydrolysis of nonterminal peptide bonds in a polypeptide chain by a mechanism using a cysteine residue at the enzyme active center, and requiring the presence of calcium.
Identifier: GO:0004198
Parent terms: is a cysteine-type endopeptidase activity
Aspect: molecular function
Evidence codes: IEA electronic annotation

Genes annotated directly (1):
- RIM13 (Rim13p): enables, IEA
